GO term: oxidoreductase activity, acting on NAD(P)H, oxygen as acceptor
Species: Homo sapiens
Database: Gene Ontology annotations
Description: Catalysis of an oxidation-reduction (redox) reaction in which NADH or NADPH acts as a hydrogen or electron donor and reduces an oxygen molecule.
Identifier: GO:0050664
Parent terms: is a oxidoreductase activity, acting on NAD(P)H
Child terms with annotated genes: NAD(P)H oxidase H2O2-forming activity (13); superoxide-generating NAD(P)H oxidase activity (11)
Aspect: molecular function
Evidence codes: IEA electronic annotation

Genes annotated directly (1):
- NOX5 (NADPH oxidase 5): enables, IEA

Further genes annotated to more specific terms (17):
NCF2, DUOX2, MICAL1, DUOX1, CYBA, NOS3, MICAL2, CYB5R4, NOX4, KMO, CYBB, NOX3, AIFM1, NCF1, PYROXD1, FMO5, NOX1
